# CYC-116

Organism: Homo sapiens
Source: Probes & Drugs

Targets (163):
- AAK1: biochemical pActivity 8.22
- ABL1: biochemical pActivity 5.75
- ACAD10: biochemical pActivity 6.14
- ACVR1: biochemical pActivity 6.4
- ACVR1B: biochemical pActivity 5.9
- ADCK1: biochemical pActivity 6.26
- AKT1: biochemical pActivity 5.1
- AURKA: biochemical pActivity 7.5
- AURKB: biochemical pActivity 8.04
- AURKC (aurora kinase C): biochemical pActivity 7.19
- BCR (BCR activator of RhoGEF and GTPase): biochemical pActivity 5.09
- BLK: biochemical pActivity 6.3
- BMP2K: biochemical pActivity 8.15
- BMPR2: biochemical pActivity 4.84
- BRSK1: biochemical pActivity 7.1
- BUB1 (BUB1 mitotic checkpoint serine/threonine kinase): biochemical pActivity 6.96
- CAMK2A: biochemical pActivity 5.3
- CAMK2B: biochemical pActivity 5.3
- CAMK2D: biochemical pActivity 6.0
- CAMK2G: biochemical pActivity 5.9
- CAMKK2 (calcium/calmodulin dependent protein kinase kinase 2): biochemical pActivity 4.28
- CCND1: biochemical pActivity 5.62
- CCNE1: biochemical pActivity 6.41
- CCNT1: biochemical pActivity 6.32
- CDC7: biochemical pActivity 6.7
- CDK1: biochemical pActivity 6.4
- CDK16: biochemical pActivity 5.43
- CDK17 (cyclin dependent kinase 17): biochemical pActivity 8.15
- CDK2: biochemical pActivity 6.41
- CDK4: biochemical pActivity 5.96
- CDK5: biochemical pActivity 6.7
- CDK6 (cyclin dependent kinase 6): biochemical pActivity 5.76
- CDK9 (cyclin dependent kinase 9): biochemical pActivity 6.32
- CHEK1: biochemical pActivity 6.0
- CHEK2: biochemical pActivity 5.8
- CIT: biochemical pActivity 5.96
- CLK1: biochemical pActivity 6.23
- CLK2: biochemical pActivity 5.86
- CLK4: biochemical pActivity 7.1
- COQ8A: biochemical pActivity 4.18
- CSF1R (colony stimulating factor 1 receptor): biochemical pActivity 6.2
- CSNK1A1: biochemical pActivity 6.55
- CSNK1D: biochemical pActivity 6.88; cellular pActivity 6.51
- CSNK1E: biochemical pActivity 6.08
- CSNK1G1 (casein kinase 1 gamma 1): biochemical pActivity 6.49
- CSNK1G2 (casein kinase 1 gamma 2): biochemical pActivity 6.3
- CSNK1G3: biochemical pActivity 5.12
- CSNK2A1 (casein kinase 2 alpha 1): biochemical pActivity 6.9
- CSNK2A2 (casein kinase 2 alpha 2): biochemical pActivity 7.82
- DAPK3: biochemical pActivity 6.9
- DYRK1A: biochemical pActivity 5.94
- EGFR: biochemical pActivity 6.0
- EPHA2 (EPH receptor A2): biochemical pActivity 6.0
- EPHA4: biochemical pActivity 5.46
- EPHB2 (EPH receptor B2): biochemical pActivity 5.12
- EPHB4: biochemical pActivity 5.34
- EPHB6: biochemical pActivity 7.14
- FECH: biochemical pActivity 6.11
- FER (FER tyrosine kinase): biochemical pActivity 6.3
- FGFR1: biochemical pActivity 6.31
- FGFR3: biochemical pActivity 6.9
- FLT1: biochemical pActivity 7.0
- FLT3: biochemical pActivity 7.36
- FRK: biochemical pActivity 6.8
- FYN (FYN proto-oncogene, Src family tyrosine kinase): biochemical pActivity 6.6
- GAK: biochemical pActivity 6.71
- GSK3A: biochemical pActivity 5.9
- GSK3B: biochemical pActivity 5.8
- HCK: biochemical pActivity 5.0
- HIPK2: biochemical pActivity 7.2
- HIPK4: biochemical pActivity 6.7
- IKBKE: biochemical pActivity 6.33
- INSR: biochemical pActivity 5.9
- IRAK1: biochemical pActivity 6.32
- IRAK3: biochemical pActivity 7.24
- IRAK4: biochemical pActivity 5.78
- ITK: biochemical pActivity 6.0
- JAK1: biochemical pActivity 5.27
- JAK2: biochemical pActivity 7.2
- JAK3: biochemical pActivity 6.2
- KDR: biochemical pActivity 7.16
- KIT: biochemical pActivity 6.4
- LATS1: biochemical pActivity 7.18
- LCK: biochemical pActivity 5.88
- LIMK1: biochemical pActivity 6.01
- LIMK2: biochemical pActivity 5.59
- LTK: biochemical pActivity 6.4
- LYN: biochemical pActivity 6.6
- MAP2K5: biochemical pActivity 5.83
- MAP3K1: biochemical pActivity 5.09
- MAP3K11 (mitogen-activated protein kinase kinase kinase 11): biochemical pActivity 5.39
- MAP3K20: biochemical pActivity 5.44
- MAP4K2: biochemical pActivity 6.0
- MAP4K3: biochemical pActivity 5.54
- MAP4K4: biochemical pActivity 6.04
- MAP4K5 (mitogen-activated protein kinase kinase kinase kinase 5): biochemical pActivity 5.35
- MAPK10: biochemical pActivity 6.83
- MAPK12: biochemical pActivity 5.3
- MAPK8: biochemical pActivity 6.82
- MAPK9: biochemical pActivity 6.67
- MARK2 (microtubule affinity regulating kinase 2): biochemical pActivity 5.5
- MARK3: biochemical pActivity 6.55
- MELK: biochemical pActivity 4.63
- MET: biochemical pActivity 5.7
- MINK1: biochemical pActivity 6.46
- MKNK2: biochemical pActivity 6.7
- MST1R: biochemical pActivity 6.24
- NEK1 (NIMA related kinase 1): biochemical pActivity 5.96
- NEK2: biochemical pActivity 6.1
- NEK3: biochemical pActivity 6.08
- NEK4: biochemical pActivity 6.4
- NEK9: biochemical pActivity 6.88
- NQO2: biochemical pActivity 6.19
- NTRK3: biochemical pActivity 6.3
- NUAK2: biochemical pActivity 8.15
- PAK4: biochemical pActivity 5.21
- PDGFRA: biochemical pActivity 7.0
- PDPK1: biochemical pActivity 6.3
- PHKG2: biochemical pActivity 6.4
- PIP4K2C: biochemical pActivity 7.17
- PKN1 (protein kinase N1): biochemical pActivity 4.88
- PKN2: biochemical pActivity 5.8
- PLK4: biochemical pActivity 7.48
- PRKAA1: biochemical pActivity 5.78
- PRKACA: biochemical pActivity 5.8
- PRKAG1: biochemical pActivity 4.99
- PRKAR2A: biochemical pActivity 5.46
- PRKD2: biochemical pActivity 6.22
- PRKD3: biochemical pActivity 6.46
- PTK2: biochemical pActivity 4.88
- PTK2B: biochemical pActivity 5.12
- RET (ret proto-oncogene): biochemical pActivity 6.28
- RIPK2: biochemical pActivity 5.48
- RIPK3: biochemical pActivity 5.32
- ROCK1: biochemical pActivity 6.3
- ROCK2: biochemical pActivity 6.02
- ROS1: biochemical pActivity 6.9
- RPS6KA3: biochemical pActivity 5.7
- RPS6KA4: biochemical pActivity 5.2
- RPS6KB1: biochemical pActivity 5.84
- SGK2: biochemical pActivity 6.6
- SIK2: biochemical pActivity 5.85
- SIK3 (SIK family kinase 3): biochemical pActivity 4.99
- SLK: biochemical pActivity 5.17
- SRC: biochemical pActivity 6.3
- STK10: biochemical pActivity 5.4
- STK16: biochemical pActivity 6.68
- STK17A: biochemical pActivity 7.3
- STK26: biochemical pActivity 7.89
- STK3: biochemical pActivity 5.43
- STK4: biochemical pActivity 5.14
- SYK: biochemical pActivity 5.85
- TAOK1: biochemical pActivity 5.7
- TBK1 (TANK binding kinase 1): biochemical pActivity 6.56
- TGFBR1: biochemical pActivity 5.37
- TGFBR2: biochemical pActivity 6.52
- TNIK: biochemical pActivity 5.67
- TNK2: biochemical pActivity 6.8
- TTK: biochemical pActivity 7.8
- TYK2: biochemical pActivity 6.54
- ULK3: biochemical pActivity 6.1
- WEE1: biochemical pActivity 5.68
- YCK2: biochemical pActivity 6.85
